Organism: Homo sapiens
Source: Enrichr library Orphanet Augmented 2021
Set type: genes associated with a disease
Resource: http://www.orphadata.org/

Genes (101):
- FAM234B (family with sequence similarity 234 member B)
- SCN8A (sodium voltage-gated channel alpha subunit 8)
- DNM1 (dynamin 1)
- MAPK12 (mitogen-activated protein kinase 12)
- MAPT (microtubule associated protein tau)
- SOX12 (SRY-box transcription factor 12)
- POLR1A (RNA polymerase I subunit A)
- LARP1 (La ribonucleoprotein 1, translational regulator)
- SOCS7 (suppressor of cytokine signaling 7)
- MAST1 (microtubule associated serine/threonine kinase 1)
- FOXRED2 (FAD dependent oxidoreductase domain containing 2)
- APLP1 (amyloid beta precursor like protein 1)
- HSD11B1L (hydroxysteroid 11-beta dehydrogenase 1 like)
- FLRT1 (fibronectin leucine rich transmembrane protein 1)
- RBM28 (RNA binding motif protein 28)
- DPYSL5 (dihydropyrimidinase like 5)
- SPTBN4 (spectrin beta, non-erythrocytic 4)
- HERC2 (HECT and RLD domain containing E3 ubiquitin protein ligase 2)
- TMEM120B (transmembrane protein 120B)
- EMC1 (ER membrane protein complex subunit 1)
- LONRF2 (LON peptidase N-terminal domain and ring finger 2)
- TTL (tubulin tyrosine ligase)
- ZNF8 (zinc finger protein 8)
- PDP2 (pyruvate dehydrogenase phosphatase catalytic subunit 2)
- ADAM11 (ADAM metallopeptidase domain 11)
- GATD1 (glutamine amidotransferase class 1 domain containing 1)
- TLCD3B (TLC domain containing 3B)
- SS18L1 (SS18L1 subunit of BAF chromatin remodeling complex)
- DOC2A (double C2 domain alpha)
- MTCL2 (microtubule crosslinking factor 2)
- SCRT1 (scratch family transcriptional repressor 1)
- PREPL (prolyl endopeptidase like)
- CELF5 (CUGBP Elav-like family member 5)
- MEGF8 (multiple EGF like domains 8)
- SLC7A14 (solute carrier family 7 member 14)
- SCN3B (sodium voltage-gated channel beta subunit 3)
- PEX26 (peroxisomal biogenesis factor 26)
- SRCIN1 (SRC kinase signaling inhibitor 1)
- RPS6KL1 (ribosomal protein S6 kinase like 1)
- GOLGA3 (golgin A3)
- STXBP5L (syntaxin binding protein 5L)
- MUM1
- KCNC1 (potassium voltage-gated channel subfamily C member 1)
- CASKIN1 (CASK interacting protein 1)
- SUGP2 (SURP and G-patch domain containing 2)
- APC2 (APC regulator of Wnt signaling pathway 2)
- SPRN (shadow of prion protein)
- SLC12A5 (solute carrier family 12 member 5)
- CBX6 (chromobox 6)
- TYRO3 (TYRO3 protein tyrosine kinase)
- FAM171A2 (family with sequence similarity 171 member A2)
- SMIM45 (small integral membrane protein 45)
- RNFT2 (ring finger protein, transmembrane 2)
- COG8 (component of oligomeric golgi complex 8)
- PRRC2B (proline rich coiled-coil 2B)
- ANKS3 (ankyrin repeat and sterile alpha motif domain containing 3)
- LETM1 (leucine zipper and EF-hand containing transmembrane protein 1)
- ADCY1 (adenylate cyclase 1)
- ANKRD13B (ankyrin repeat domain 13B)
- CHD5 (chromodomain helicase DNA binding protein 5)
- ZHX3 (zinc fingers and homeoboxes 3)
- STXBP1 (syntaxin binding protein 1)
- CBARP (CACN subunit beta associated regulatory protein)
- SLC29A4 (solute carrier family 29 member 4)
- GDF11 (growth differentiation factor 11)
- TNPO2 (transportin 2)
- UNC13A (unc-13 homolog A)
- FOXK1 (forkhead box K1)
- MATCAP1 (microtubule associated tyrosine carboxypeptidase 1)
- ZNRF3 (zinc and ring finger 3)
- ZNF74 (zinc finger protein 74)
- PKD1 (polycystin 1, transient receptor potential channel interacting)
- POLR3A (RNA polymerase III subunit A)
- KIAA1614 (KIAA1614)
- EFR3B (EFR3 homolog B)
- KIAA1549 (KIAA1549)
- IPO9 (importin 9)
- IRGQ (immunity related GTPase Q)
- TMEM145 (transmembrane protein 145)
- GRK4 (G protein-coupled receptor kinase 4)
- CSPG5 (chondroitin sulfate proteoglycan 5)
- SVOP (SV2 related protein)
- CERS1 (ceramide synthase 1)
- KBTBD6 (kelch repeat and BTB domain containing 6)
- ABI2 (abl interactor 2)
- EXOSC6 (exosome component 6)
- ZNF771 (zinc finger protein 771)
- ATCAY (ATCAY kinesin light chain interacting caytaxin)
- MAPK8IP2 (mitogen-activated protein kinase 8 interacting protein 2)
- TBC1D24 (TBC1 domain family member 24)
- CSPG4P12 (chondroitin sulfate proteoglycan 4 pseudogene 12)
- BSN (bassoon presynaptic cytomatrix protein)
- METTL2B (methyltransferase 2B, tRNA N3-cytidine)
- ZNF70 (zinc finger protein 70)
- PALM (paralemmin)
- BRSK2 (BR serine/threonine kinase 2)
- ABCB9 (ATP binding cassette subfamily B member 9)
- DPF1 (double PHD fingers 1)
- USP22 (ubiquitin specific peptidase 22)
- FRRS1L (ferric chelate reductase 1 like)
- ASPNAT (aspartate N-acetyltransferase)

Set: Rolandic epilepsy-paroxysmal exercise-induced dystonia-writer's cramp syndrome ORPHA:163727
